lateral cortical node
Nakaseomyces glabratus CBS 138, Gene Ontology annotations

A protein complex that is anchored at the cortical face of the plasma membrane, and contains proteins involved in regulating cell cycle progression. In Schizosaccharomyces pombe, lateral cortical nodes are several megadaltons in size, and contain Slf1, which anchors the complex at the membrane, and the methyltransferase Skb1 in stoichiometric quantities, and may contain other proteins.

Identifier: GO:1990463
Synonyms: Skb1-containing cortical node
Parent terms: is a protein-containing complex; part of lateral cell cortex
Aspect: cellular component
Evidence codes: IEA electronic annotation

Genes annotated directly (1):
- CAGL0C00517g: part of, IEA
